CEDNIK syndrome
Xenopus laevis, Alliance of Genome Resources disease annotations

A syndrome that has material basis in homozygous mutation in the SNAP29 gene and characterized by a unique constellation of clinical manifestations including microcephaly, severe neurologic impairment, psychomotor retardation, failure to thrive, facial dysmoprhism, palmoplantar keratoderma and late-onset ichthyosis.

Identifier: DOID:0060337
Synonyms: cerebral dysgenesis, neuropathy, ichthyosis and keratoderma syndrome; cerebral dysgenesis, neuropathy, ichthyosis, and palmoplantar keratoderma syndrome
Parent terms: is a autosomal recessive disease; is a palmoplantar keratosis; is a Neurocutaneous Syndromes
Evidence codes: IEA electronic annotation

Associated genes (2):
- snap29.L (synaptosome associated protein 29kDa L homeolog): implicated via orthology, IEA based on SNAP29 (Hsa)
- snap29.S (synaptosome associated protein 29kDa S homeolog): implicated via orthology, IEA based on SNAP29 (Hsa)
